GO term: nascent polypeptide-associated complex
Species: Drosophila melanogaster
Database: Gene Ontology annotations
Description: A heterodimeric protein complex that can reversibly bind to ribosomes, and is located in direct proximity to newly synthesized polypeptide chains as they emerge from the ribosome.
Identifier: GO:0005854
Synonyms: NAC; NACA
Parent terms: is a protein-containing complex; part of cytoplasm
Aspect: cellular component
Evidence codes: IBA biological aspect of ancestor; IDA direct assay; IEA electronic annotation; ISS sequence or structural similarity

Genes annotated directly (9):
- betaNACtes1 (Nascent-associated complex beta-subunit-like, testis 1): part of, IBA; ISS PMID:35778515
- betaNACtes2 (Nascent-associated complex beta-subunit-like, testis 2): part of, IBA; ISS PMID:35778515
- betaNACtes3 (Nascent-associated complex beta-subunit-like, testis 3): part of, IBA; ISS PMID:35778515
- betaNACtes4 (Nascent-associated complex beta-subunit-like, testis 4): part of, IDA PMID:35778515; IBA
- betaNACtes6 (Nascent-associated complex beta-subunit-like, testis 6): part of, IBA; ISS PMID:35778515
- bic (bicaudal): part of, IBA; ISS PMID:10631177
- gNacalpha (germinal nascent polypeptide-associated complex alpha subunit): part of, IDA PMID:35778515; IEA
- Nacalpha (Nascent polypeptide associated complex protein alpha subunit): part of, IEA; ISS PMID:35778515
- uncNacbeta (uncharacterized nascent polypeptide-associated complex beta subunit): part of, IBA; ISS PMID:35778515
